interrupted aortic arch, type b
Mus musculus, Mouse Genome Informatics, Mammalian Phenotype annotations of single-gene genotypes

complete discontinuation/blockage between the ascending and descending aorta with the interruption located between second carotid artery and ipsilateral subclavian artery

Identifier: MP:0011659
Synonyms: interrupted aortic arch type b
Parent terms: is a interrupted aortic arch

Genes whose perturbation gives this phenotype (18):
- b2b1249Clo: b2b1249Clo/b2b1249Clo
- Brd2 (bromodomain containing 2): Brd2<em1(IMPC)Wtsi>/Brd2<em1(IMPC)Wtsi>
- Chd7 (chromodomain helicase DNA binding protein 7): Chd7<Gt(XK403)Byg>/Chd7<+> PMID:19855134
- Del(16Dgcr2-Hira)1Rak: Del(16Dgcr2-Hira)1Rak/+ PMID:11239417
- Drc1 (dynein regulatory complex subunit 1): Drc1<b2b1654Clo>/Drc1<b2b1654Clo>
- Ermp1 (endoplasmic reticulum metallopeptidase 1): Ermp1<b2b2633Clo>/Ermp1<b2b2633Clo>
- Eya1 (EYA transcriptional coactivator and phosphatase 1): Eya1<tm1Rilm>/Eya1<tm1Rilm> PMID:21364285
- Foxc2 (forkhead box C2): Foxc2<tm1Miu>/Foxc2<tm1Miu> PMID:9409679
- Gbx2 (gastrulation brain homeobox 2): Gbx2<tm1.1Mrt>/Gbx2<tm1.1Mrt> PMID:15996652
- Hoxa1 (homeobox A1): Hoxa1<tm3.1Mrc>/Hoxa1<tm3.1Mrc> PMID:21940751
- Kat6a (K(lysine) acetyltransferase 6A): Kat6a<tm1Avo>/Kat6a<tm1Avo> PMID:22921202; Kat6a<tm1Avo>/Kat6a<+> PMID:22921202
- Sema3c (sema domain, immunoglobulin domain (Ig), short basic domain, secreted, (semaphorin) 3C): Sema3c<tm1.1Jra>/Sema3c<tm1.1Jra> PMID:11688556
- Smg9 (SMG9 nonsense mediated mRNA decay factor): Smg9<tm1b(EUCOMM)Wtsi>/Smg9<tm1b(EUCOMM)Wtsi>
- Ssr2 (signal sequence receptor, beta): Ssr2<tm1b(EUCOMM)Wtsi>/Ssr2<tm1b(EUCOMM)Wtsi>
- Tab1 (TGF-beta activated kinase 1/MAP3K7 binding protein 1): Tab1<b2b449Clo>/Tab1<b2b449Clo>
- Tfap2a (transcription factor AP-2, alpha): Tfap2a<tm1Will>/Tfap2a<tm1Will> PMID:11744375
- Tgfb2 (transforming growth factor, beta 2): Tgfb2<tm1Doe>/Tgfb2<tm1Doe> PMID:11390347
- Vegfa (vascular endothelial growth factor A): Vegfa<tm1Pec>/Vegfa<tm1Pec> PMID:12539040; Vegfa<tm4Pec>/Vegfa<tm4Pec> PMID:12539040
